Organism: Homo sapiens
Source: Harmonizome dataset DisGeNET Gene-Disease Associations
Set type: disease
Association: gene-disease associations curated from genetic association studies
Measurement: genetic association by data aggregation from genome-wide association and other genetic association studies

Genes (108):
- SHC2 (SHC adaptor protein 2)
- ELK1 (ETS transcription factor ELK1)
- SLC6A3 (solute carrier family 6 member 3)
- FLNA (filamin A)
- PLA2G6 (phospholipase A2 group VI)
- TSC22D3 (TSC22 domain family member 3)
- NRGN (neurogranin)
- GPSM2 (G protein signaling modulator 2)
- GNPTG (N-acetylglucosamine-1-phosphate transferase subunit gamma)
- ZNF385D (zinc finger protein 385D)
- JRK (Jrk helix-turn-helix protein)
- SLC2A1 (solute carrier family 2 member 1)
- DLD (dihydrolipoamide dehydrogenase)
- PARP1 (poly(ADP-ribose) polymerase 1)
- MYO18B (myosin XVIIIB)
- CNTNAP2 (contactin associated protein 2)
- SOX4 (SRY-box transcription factor 4)
- EVA1A (eva-1 homolog A, regulator of programmed cell death)
- GABRB3 (gamma-aminobutyric acid type A receptor subunit beta3)
- TCF4 (transcription factor 4)
- TREM2 (triggering receptor expressed on myeloid cells 2)
- DCDC2 (doublecortin domain containing 2)
- RHCE (Rh blood group CcEe antigens)
- ELK3 (ETS transcription factor ELK3)
- BDNF (brain derived neurotrophic factor)
- CMIP (c-Maf inducing protein)
- SFPQ (splicing factor proline and glutamine rich)
- CHMP2B (charged multivesicular body protein 2B)
- VAPA (VAMP associated protein A)
- FOXP2 (forkhead box P2)
- DRD4 (dopamine receptor D4)
- OTX1 (orthodenticle homeobox 1)
- PRMT2 (protein arginine methyltransferase 2)
- RHD (Rh blood group D antigen)
- VCP (valosin containing protein)
- EBPL (EBP like)
- PNKP (polynucleotide kinase 3'-phosphatase)
- CACNA1H (calcium voltage-gated channel subunit alpha1 H)
- DRD2 (dopamine receptor D2)
- SLIT2 (slit guidance ligand 2)
- CCDC136 (coiled-coil domain containing 136)
- GABBR1 (gamma-aminobutyric acid type B receptor subunit 1)
- SEMA4F (ssemaphorin 4F)
- HRAS (HRas proto-oncogene, GTPase)
- BCL11A (BCL11 transcription factor A)
- C9orf72 (C9orf72-SMCR8 complex subunit)
- KCNH8 (potassium voltage-gated channel subfamily H member 8)
- NDEL1 (nudE neurodevelopment protein 1 like 1)
- TMEM106B (transmembrane protein 106B)
- DNAH11 (dynein axonemal heavy chain 11)
- MAPT (microtubule associated protein tau)
- GCLC (glutamate-cysteine ligase catalytic subunit)
- INIP (INTS3 and NABP interacting protein)
- RBFOX2 (RNA binding fox-1 homolog 2)
- GRIN2B (glutamate ionotropic receptor NMDA type subunit 2B)
- RELN (reelin)
- TRD (T cell receptor delta locus)
- NSF (N-ethylmaleimide sensitive factor, vesicle fusing ATPase)
- KIAA0319 (KIAA0319)
- ESR2 (estrogen receptor 2)
- TLE3 (TLE family member 3, transcriptional corepressor)
- MRPL19 (mitochondrial ribosomal protein L19)
- PCNT (pericentrin)
- RAN (RAN, member RAS oncogene family)
- KCNH4 (potassium voltage-gated channel subfamily H member 4)
- SQSTM1 (sequestosome 1)
- ATP2C2 (ATPase secretory pathway Ca2+ transporting 2)
- PCDH11X (protocadherin 11 X-linked)
- NEDD4L (NEDD4 like E3 ubiquitin protein ligase)
- GNPTAB (N-acetylglucosamine-1-phosphate transferase subunits alpha and beta)
- DGKI (diacylglycerol kinase iota)
- DNAAF4 (dynein axonemal assembly factor 4)
- ZNF804A (zinc finger protein 804A)
- APOB (apolipoprotein B)
- TDP2 (tyrosyl-DNA phosphodiesterase 2)
- ROBO1 (roundabout guidance receptor 1)
- MOG (myelin oligodendrocyte glycoprotein)
- MC5R (melanocortin 5 receptor)
- PCSK6 (proprotein convertase subtilisin/kexin type 6)
- ARHGEF2 (Rho/Rac guanine nucleotide exchange factor 2)
- SLC2A4RG (SLC2A4 regulator)
- STATH (statherin)
- DYM (dymeclin)
- HMGB1 (high mobility group box 1)
- KIAA0319L (KIAA0319 like)
- NAGPA (N-acetylglucosamine-1-phosphodiester alpha-N-acetylglucosaminidase)
- SARDH (sarcosine dehydrogenase)
- SMAD2 (SMAD family member 2)
- CNTNAP5 (contactin associated protein family member 5)
- OPA3 (outer mitochondrial membrane lipid metabolism regulator OPA3)
- PSEN1 (presenilin 1)
- NRSN1 (neurensin 1)
- GCFC2 (GC-rich sequence DNA-binding factor 2)
- GABRG2 (gamma-aminobutyric acid type A receptor subunit gamma2)
- TAT (tyrosine aminotransferase)
- STIM1 (stromal interaction molecule 1)
- MYO5B (myosin VB)
- DOCK4 (dedicator of cytokinesis 4)
- GABRA1 (gamma-aminobutyric acid type A receptor subunit alpha1)
- COMT (catechol-O-methyltransferase)
- ACOT13 (acyl-CoA thioesterase 13)
- APC (APC regulator of Wnt signaling pathway)
- CYP19A1 (cytochrome P450 family 19 subfamily A member 1)
- EPM2A (EPM2A glucan phosphatase, laforin)
- DBH (dopamine beta-hydroxylase)
- ARSD (arylsulfatase D)
- DRD3 (dopamine receptor D3)
- GRN (granulin precursor)

Set: Dyslexia
Link: https://www.disgenet.org/browser/0/1/0/C0476254
